microRNA set: regulation of keratinocyte apoptotic process
Species: Homo sapiens
Database: miEAA, miRPathDB GO Biological process mature

microRNAs (1):
- hsa-miR-27a-3p
